# GABAergic neuron(WBbt:0005190)

Organism: Caenorhabditis elegans
Source: WormEnrichr library Anatomic Associations WormBase 2018
Set type: genes associated with an anatomical structure

Genes (158):
glr-1, slt-1, unc-32, acr-12, F47B8.3, inx-7, ins-4, pkc-1, clp-1, dop-4, wwp-1, skn-1, F55C12.4, npr-1, unc-9, zig-5, abi-1, apa-2, myrf-1, unc-41, hst-3.1, glr-5, vab-8, avr-15, ceh-16,
unc-5, clp-4, unc-2, vav-1, unc-16, eel-1, lin-14, sng-1, nlp-15, egl-36, hmr-1, nssp-84, unc-3, ncs-2, ahr-1, glb-10, nrx-1, gar-3, egl-4, ric-7, did-2, tiam-1, mec-15, ptl-1, flp-22,
egl-5, flp-10, mab-9, ccch-1, pacs-1, pdf-1, ddr-2, pdf-2, add-1, figo-1, lin-17, maco-1, flp-13, inx-13, rpy-1, unc-46, lin-4, unc-25, unc-40, ins-10, clp-7, lev-8, nhr-67, kal-1, emb-27,
ced-10, unc-80, cdh-4, cwn-2, snf-11, ari-1.1, snt-1, ceh-17, unc-51, ser-4, unc-14, pbo-5, ser-2, unc-7, nab-1, unc-30, efn-2, cle-1, acr-15, inx-10, sqr-1, inx-6, unc-42, nlg-1, pdfr-1,
crml-1, oig-1, alr-1, ten-1, cam-1, C15C8.4, gpr-158, lgc-58, nanp-1, srab-4, sphk-1, twk-30, dop-1, wrk-1, unc-29, ceh-10, dsh-1, nlr-1, rskd-1, magi-1, ilys-4, syg-1, C10C6.7, inx-14, ckr-2,
rig-4, smp-1, coq-8, flp-11, sox-2, atg-13, ntr-2, dkf-1, rsbp-1, tax-6, lgc-46, syg-2, msi-1, hbl-1, lim-6, lim-4, dop-3, ntc-1, unc-47, unc-55, riok-1, inx-3, unc-63, aptf-1, acr-14,
mod-1, seb-3, mec-12, rig-6, unc-119, madd-4, irx-1, unc-8
